GO term: retrograde vesicle-mediated transport, Golgi to endoplasmic reticulum
Species: Sus scrofa
Database: Gene Ontology annotations
Description: The directed movement of substances from the Golgi back to the endoplasmic reticulum, mediated by vesicles bearing specific protein coats such as COPI or COG.
Identifier: GO:0006890
Synonyms: cis-Golgi to rough endoplasmic reticulum transport; cis-Golgi to rough endoplasmic reticulum vesicle-mediated transport; cis-Golgi to rough ER transport; cis-Golgi to rough ER vesicle-mediated transport; retrograde (Golgi to ER) transport; retrograde transport, Golgi to endoplasmic reticulum
Parent terms: is a Golgi vesicle transport
Aspect: biological process
Evidence codes: IBA biological aspect of ancestor; IEA electronic annotation

Genes annotated directly (2):
- BICD2 (BICD cargo adaptor 2): involved in, IBA; IEA
- COPB2 (COPI coat complex subunit beta 2): involved in, IBA; IEA

Genes annotated directly: involved in, IEA (17):
LMAN2, SCYL1, GBF1, PSMD14, ARF1, UVRAG, HTT, ARF4, TMF1, SEC22B, KDELR2, ARFGAP2, KDELR1, COPZ1, ARF5, PLPP3, COG3

Genes annotated directly: involved in, IBA (9):
- ATP9A (ATPase phospholipid transporting 9A)
- COPA (COPI coat complex subunit alpha)
- COPG1 (COPI coat complex subunit gamma 1)
- COPG2 (COPI coat complex subunit gamma 2)
- DAW1 (dynein assembly factor with WD repeats 1)
- ERGIC1 (endoplasmic reticulum-golgi intermediate compartment 1)
- ERGIC3 (ERGIC and golgi 3)
- STX18 (syntaxin 18)
- USE1 (unconventional SNARE in the ER 1)

Genes annotated directly: involved in, IEA; IBA (7):
ARCN1, BNIP1, COPE, COPZ2, NBAS, RINT1, TMEM115
